Organism: Homo sapiens
Source: Gene Ontology annotations
Aspect: molecular function
Evidence codes: IDA direct assay; IEA electronic annotation

Genes annotated directly (1):
- ECHS1 (enoyl-CoA hydratase, short chain 1): enables, IDA PMID:26251176; IEA

GO term: 3-hydroxypropionyl-CoA dehydratase activity
Catalysis of the reaction: 3-hydroxypropionyl-CoA = acryloyl-CoA + H2O.
Identifier: GO:0043956
Synonyms: 3-hydroxy propionyl-CoA dehydratase activity
Parent terms: is a enoyl-CoA hydratase activity
